Organism: Rattus norvegicus
Source: SMPDB, Enrichment Map gene sets
Note: members projected from human orthologs

Genes (15):
Akr1b1, Aldob, Amigo3, Fbp1, Fcsk, Fpgt, Gfus, Khk, Mpi, Pfkfb1, Pfkl, Phpt1, Pmm2, Sord, Tpi1l2

Pathway: Fructose and Mannose Degradation
Identifier: SMP0087197
